# CHST9

Organism: Homo sapiens
Source: Harmonizome dataset Pathway Commons Protein-Protein Interactions
Set type: interacting protein
Association: protein-protein associations from low-throughput or high-throughput protein-protein interaction data
Measurement: association by data aggregation

carbohydrate (N-acetylgalactosamine 4-0) sulfotransferase 9. The protein encoded by this gene belongs to the sulfotransferase 2 family. It is localized to the golgi membrane, and catalyzes the transfer of sulfate to position 4 of non-reducing N-acetylgalactosamine (GalNAc) residues in both N-glycans and O-glycans. Sulfate groups on carbohydrates confer highly specific functions to glycoproteins, glycolipids, and proteoglycans, and are critical for cell-cell interaction, signal transduction, and embryonic development. Alternatively spliced transcript variants have been described for this gene. [provided by RefSeq, Aug 2011] (NCBI Entrez Gene Database, 83539)

Genes (9):
BCAN, BGN, CSPG4, CSPG5, DCN, HNF4A, LHCGR, NCAN, VCAN

Link: http://www.ncbi.nlm.nih.gov/gene/83539
